Organism: Rattus norvegicus
Source: Gene Ontology annotations
Aspect: biological process
Evidence codes: IBA biological aspect of ancestor; IEA electronic annotation; IMP mutant phenotype; ISO sequence orthology; ISS sequence or structural similarity

Genes annotated directly (9):
- Acan (aggrecan): acts upstream of or within, ISO
- B3galt6 (Beta-1,3-galactosyltransferase 6): involved in, ISO
- Cant1 (calcium activated nucleotidase 1): involved in, ISS; IBA; IEA; ISO
- Chst8 (carbohydrate sulfotransferase 8): acts upstream of or within, ISO | involved in, ISO
- Csgalnact2 (chondroitin sulfate N-acetylgalactosaminyltransferase 2): involved in, IEA; ISO
- Ext1 (exostosin glycosyltransferase 1): acts upstream of or within, ISO
- Igf1 (insulin-like growth factor 1): involved in, ISO
- Xylt1 (xylosyltransferase 1): involved in, IMP PMID:19001053; IEA; ISS; ISO
- Xylt2 (xylosyltransferase 2): acts upstream of or within, ISO | involved in, IEA

Genes annotated directly: involved in, IBA (6):
- Chst11 (carbohydrate sulfotransferase 11)
- Chst9 (carbohydrate sulfotransferase 9)
- Chst13 (carbohydrate sulfotransferase 13)
- Fam20b (FAM20B, glycosaminoglycan xylosylkinase)
- Chst12 (carbohydrate sulfotransferase 12)
- Chst10 (carbohydrate sulfotransferase 10)

Further genes annotated to more specific terms (44):
Glce, Hs3st1, Ndst4, B3gnt7, Extl3, Chst1, Hs3st3b1, Hs6st2, Galnt3, Chst14, Chst6, Pxylp1, Extl1, Hs3st4, Ust, Csgalnact1, Hs3st5, Hs3st3a1, Chpf2, Ndst3, Chsy3, Chpf, Chst7, Hs2st1, B3gat1,
Ndst1, B3gat2, Chst3, Hs3st2, Dse, Slc35b2, Lipc, Ext2, Hs3st6, Ndst2, Vangl2, Slc35d2, B4galt4, B3gat3, Slc35d1, Chsy1, Ugdh, Hs6st3, Hs6st1

GO term: proteoglycan biosynthetic process
The chemical reactions and pathways resulting in the formation of proteoglycans, any glycoprotein in which the carbohydrate units are glycosaminoglycans.
Identifier: GO:0030166
Synonyms: proteoglycan anabolism; proteoglycan biosynthesis; proteoglycan formation; proteoglycan synthesis
Parent terms: is a proteoglycan metabolic process; is a glycoprotein biosynthetic process
Child terms with annotated genes: heparan sulfate proteoglycan biosynthetic process (28); keratan sulfate proteoglycan biosynthetic process (4); chondroitin sulfate proteoglycan biosynthetic process (23); dermatan sulfate proteoglycan biosynthetic process (7)
